VND6 binding targets (part 1 of 2)
Arabidopsis thaliana, Plant Cistrome DAP-seq (O'Malley et al. 2016)

Family: NAC
GEO sample: GSM1925607
Assay: DAP-seq on native, methylated leaf genomic DNA
Peaks: 12391
Target rule: peak summit from 1,000 bp upstream to 200 bp downstream of the gene start

Genes with a peak near their start (3983):
LCR38, AT3G43431, AT2G42910, AT4G34730, AT5G08090, AT4G11680, AT2G21980, PSD2, WRKY20, PERK4, CESA4, IAA10, AT2G41150, AT5G46105, AT5G46490, PRB1, IQD31, AT1G09820, AT1G49730, ICK1, AT1G67856, VIP4, HRD, AT2G29263, AT1G15860,
AT1G23110, AT5G41740, MC5, AT3G26490, TOC33, CXE20, AT4G22640, AT3G06330, AT2G28970, AT3G19610, AT4G19820, AT1G06090, AT5G14602, TAPX, ENODL3, EDA14, AT2G45750, AT1G09370, AT5G52990, AT5G20440, AT1G09300, AT3G56160, UGE1, CID6, AT5G61550,
SPL5, CYP98A9, AT3G57460, AT1G02550, AT3G28900, AT2G43890, ARF23, AT5G55060, AT5G54855, JAZ3, AT1G29110, AT2G27410, AT1G74620, AT3G10750, RPS2, CYP86C2, NMD3, OFP3, AT4G16610, SPA3, AT1G01390, AT2G02880, AT2G02410, CLE22, CYP89A6,
BSU1, ROC4, AT1G80580, MSS1, AT1G32140, SS3, AT5G15570, AT1G10340, AT2G25052, AT1G65110, AT1G56380, RTM2, AT1G22570, AT1G66810, UGP1, AT1G73655, AT3G04270, PAP1, SMB, EMB3135, AT2G20500, AT2G04850, AT1G49560, AT4G08530, AT3G22072,
CKB3, DRT112, AT2G44390, AT3G62850, AT1G57860, GATA27, AT5G04910, CRK8, AT5G15640, AT1G19320, ULI3, AT3G20260, AT1G50470, AT1G77940, NFD3, AT3G25590, AT3G25840, BPS3, HIPL2, PERK11, AT5G48510, AT1G28260, AT1G66920, CBF2, AT2G31345,
OFP17, AT1G14260, AT3G08600, CPK20, NTMC2T6.2, AT3G51580, AT1G27700, AT3G18120, AT3G21570, PLDALPHA3, AT3G56810, ERD7, AT1G43600, AT3G08000, MIR847, CNGC15, HCEF1, BGLU46, AT2G47740, HA8, A/N-InvD, RALF23, ROPGEF3, AT1G77260, AT5G05900,
ECT8, AT5G24316, DOF4.7, AT5G61890, AT3G59840, CPL5, LUL4, AT5G51540, AT1G73760, AT5G60060, PAP6, AT2G43700, MLO13, AT5G60140, SAMBA, AT2G33320, MC6, AT5G57670, BLH11, AT5G20260, AT5G33421, AT2G29290, PR1, AT2G31271, AT3G59052,
AGP6, AT4G14530, AT1G52320, AT3G25597, AT1G57550, AT3G56891, AT1G80720, SDH7, LZF1, GT72B1, LGO, GSTU22, PI, AT4G34780, AP19, CSLB01, AT4G30050, UMAMIT3, AT2G17723, AT3G14855, emb2394, VAB2, ACS7, AT4G11910, TET14,
PRA1.A3, AT5G50230, AT1G05960, AT2G34224, MYB120, AT4G20860, AT1G13480, AT3G21790, AT5G48210, AT5G13880, AT3G59460, AT4G10820, SS4, AT1G76290, HA7, SDP1-LIKE, AT5G60530, AT3G08670, AT3G22723, RAC2, AT4G36680, AT1G55760, AT4G26880, UGT73B3, AT4G10510,
AT5G27945, AT1G20300, AT5G15940, AT5G42325, AT4G08520, PHS1, AT4G28650, AT1G80745, AL7, AT3G05990, AT3G20490, AT2G29360, AT1G54220, 3BETAHSD/D1, AT4G39290, AAP4, VIN3, NdhT, AT3G10526, AT1G01471, AT1G20530, AT1G62520, MIR167c, MYB88, RPK2,
AT2G48080, AT1G52490, GSTF7, GLB3, ASAT1, AT1G65830, AT1G64620, GPAT9, G4, AT3G25580, AT1G12960, DPA4, AT1G27260, LAC17, AT1G29740, FUM2, AT1G65170, AT5G25475, AT3G27230, PSKR2, AT3G49350, ABCC10, AT4G18230, AT1G26800, NAC046,
AT1G13310, AT1G49110, CCD8, scpl29, AT5G06220, ATSTE14B, AT2G16730, AT1G19390, AT1G03990, AT3G08520, AT4G13100, POP2, AT1G13200, CRK31, AT5G60330, AT5G01120, ADF4, AT2G40520, AT4G31460, CIPK26, AT2G47880, AT5G58980, CIPK21, AT5G07600, AT2G37750,
AT3G45252, AT4G25290, AT4G34950, CRF12, AT5G10946, AT3G51700, AT4G09940, AT5G64460, AT1G25260, AT1G29640, AT2G28660, AT1G26795, AT1G70650, ACX5, AT3G18840, AT4G08910, AT3G12190, AT4G32175, AT1G54230, AT5G37050, AT5G11830, AT3G05810, IRX15-L, AT1G24580, ACLA-1,
RPS5, AT5G12110, AT5G62420, AT3G45390, AT3G53490, AT1G15757, AT1G75210, ARF20, AT3G62840, AT3G25490, AT1G29025, AT3G49055, SUC5, AT1G77730, AT1G66855, AT4G03450, XTH19, AT1G23052, AT4G35710, AT2G07020, AT4G39838, AT1G64330, AT5G40880, AT5G43460, AT3G11770,
AT4G15810, AT4G12600, AT1G30670, PERK5, HAC12, AT3G52330, AT1G16770, AT4G30650, RLP23, ATPMEPCRD, LCR55, XIF, AT3G59240, TRM31, AT4G37080, U1A, AT3G04330, AT1G17620, AT2G01023, AT3G25120, AT1G10780, scpl21, AT3G59250, AT5G01800, ABCI16,
AT1G61610, AT5G01790, AT5G22960, AT5G13340, MYB46, SYP112, U49.1, CYP71A23, AT3G01190, AT2G36355, AGL30, CPK29, DPB, CER7, AT1G61450, AT1G14910, AT2G36570, AT2G18193, ALP, AT3G23360, MIR158a, AT2G22650, PRA1.A2, TRXF2, CYP78A6,
AT5G04267, COBL10, AT3G63480, AT3G45210, AT5G04160, AT4G39670, AT3G12850, PMZ, AT5G48730, AT1G24530, AT4G30030, AT5G55870, AT5G61050, AT2G34030, BIGYIN, AT2G03110, ASN3, CBL8, AT4G25070, AT2G44760, AT1G61200, G18F, AT1G71140, AT4G26375, AT4G00560,
GRXC1, AT3G57450, AT1G74870, AT3G44760, AT3G05910, AT2G23830, AT5G08390, AT5G25550, OPT2, AT5G64780, AT4G16745, NAC090, AT1G61880, AT3G59270, AT1G58245, AT1G51720, AT4G33666, AT5G51260, MEB1, AT4G15730, LpxD1, GER1, AT5G18420, AT1G34050, ILR2,
CRR6, MYB49, DWA3, TPX2, EIR1, AT4G37860, AT5G14011, AT2G42190, MAP65-2, AT5G40180, BOR5, UPL6, HSBP, AIG1, AT4G28380, NFU5, BRG1, AT3G01430, SARA1A, AT5G45990, AT3G54410, CYP83B1, AT2G31390, PIPK11, AT3G15240,
AT4G04972, SCAMP4, PLL5, AT1G45240, AT3G01316, AT5G59250, AT2G24040, AT4G23580, AT2G28270, AT3G53402, AT3G45965, AT2G37470, LCR56, AT1G75550, AT3G62040, AT1G69570, AT3G49320, AT3G48237, LCR60, AT3G24216, AT5G20870, AT4G32930, CAM3, AT3G22770, AT1G78520,
MAPKKK5, TBL43, EXPA5, AT4G03180, AT2G44730, AT1G66660, AT2G02660, AT3G26010, AT1G44830, AT2G41610, APY1, AT5G25102, AT2G24300, NAKR3, ROPGEF1, AT3G01313, SYTD, EDA35, AT5G20660, AT5G65130, BME3, AT3G51320, AT1G77560, AT4G21192, AT2G21780,
AT1G50575, AT2G14500, AT1G72645, AT3G42180, AT1G75060, CSLB03, GPX2, AT4G18810, EMB3113, AT3G44765, AT3G51265, AT2G41170, RR18, AT1G76892, KLCR1, AT2G31930, ABCG17, HWS, UGT76D1, AT5G40750, AT2G25050, GDU2, MES10, AT1G13990, AT5G46130,
ckl10, AT5G27550, AT2G17845, AT2G20030, PUM22, AT1G15760, AT3G26880, AT4G38050, PDE247, AT3G17250, AT1G01305, AT1G53705, AT4G26460, AT5G06790, SNF7.1, CYP71B13, AT4G02870, AT3G45830, AT5G65290, AT3G20850, AT5G37930, AT3G11415, FBA8, AT5G35640, AT5G53050,
AT3G52345, AT3G54780, SAUR20, MEE23, AT4G37170, MIR777, AT5G51180, AT5G36280, AT3G25570, AT5G37430, AT5G41765, AT5G56400, AT5G27310, CAP1, DAYSLEEPER, NPC4, AT3G62620, AT3G05150, AT2G27790, AT1G22651, AT1G70782, AT2G18900, IQD10, AT1G33710, SPDS3,
SP1L5, ARI16, AT4G05265, AT2G36500, MIR399c, MAP65-8, ACLA-2, PIMT2, AT4G32080, CYC1BAT, UBQ12, AT3G20978, emb2731, AOX1B, AT4G31250, AT2G44930, AT5G08250, AT4G28811, HCF173, AT1G30910, AT4G28460, AT1G72500, HWI1, RCD1, AT5G67540,
AT5G66053, AT5G26100, RMR1, AT5G42850, AT5G35730, AT4G08267, AT4G13445, AT3G14360, AT1G16860, KAC2, AT3G53650, AT4G17560, AT5G47920, AT1G67410, AT1G04720, BUB3.1, ERL2, IQD30, AT1G30757, AT3G11385, LCD, AT3G58860, AGL51, PHB5, AT1G17500,
UGT74D1, AT3G18950, AT5G39450, PLP8, ATE1, AT5G37920, LHCB3, AT5G42210, AT5G24870, ABCB1, AT1G02575, ANNAT4, AT5G03668, AT2G02720, FTA, AT3G48400, AT1G08910, AT4G00600, AT5G46530, AT1G33290, LCV2, SIP1, SCRL13, EDA36, AT2G37160,
AT5G35631, DG1, AT5G47306, AT1G75860, AT4G36560, RTFL9, AHG2, BLT, SUVR2, AT1G23520, AT4G08351, AT4G08160, SMAP2, AT5G57640, VAMP724, AT5G40140, ADS4, AT1G20800, AGL97, CDSP32, AT5G49640, APK2A, SYP52, AT5G25560, AT5G10620,
AT2G44400, AT3G50290, AT1G03320, AT3G57940, AT2G44360, STM, AT2G38100, AT5G38500, SCRL27, PUB54, AT3G13800, PLDGAMMA3, AT5G48940, AT5G53920, AT5G52430, BI1, AT5G61190, AT3G60110, AT3G12775, AT4G33560, AT2G23100, AT2G45530, AT5G18780, CYL1, AT5G66070,
AT1G69990, AT1G61360, AT4G31170, AT1G66430, AT1G65484, GALS2, PERK10, AT1G55210, AT2G18840, AT1G01100, AT2G29790, AT3G52561, AT1G68500, APTX, AT3G19508, PDE327, AT1G64300, AT1G04680, cpHsc70-2, CYP96A8, GME, AT3G01322, XIC, HOS3-1, AT1G67590,
GRP-3, AT5G18920, LAC12, TMN6, RLK1, AT3G50640, HSL1, AGL50, AT3G63003, GLYI8, CYP704A1, AT2G35410, CUL3B, AT2G29780, AT2G43240, SKS1, AT5G06010, VIM5, AT2G24410, AT3G59370, CKL6, DREB2C, TET13, GDPD2, UXS3,
AT1G70420, RPSAb, AT3G25572, ERCC1, GLE1, AT4G38552, AT4G34930, PER64, AT5G11930, COBL1, AT2G46995, AT1G33925, BGAL8, sks16, AT4G11655, AT1G45688, AT1G78940, AT5G26130, AT4G35985, SUC8, AT2G05786, ERF71, AT1G30050, AT3G46720, PDV2,
ARP2, AT1G78280, AT2G40860, AT1G52430, AT3G47020, AT1G72590, PUM19, AT5G25040, NDP1, RGS1, REM1, AT1G48870, AT4G36180, AT5G57060, AT5G19580, NAC049, SAUR15, AT3G55920, AT5G49138, AT3G01060, AT1G23040, MOS2, AT1G27470, AT2G40095, IQD5,
BZIP28, AT1G60700, GATA16, AT1G21520, AT1G70500, AT2G25780, UGT73B4, AT5G07810, RFC1, AT5G53960, AT3G51670, AT4G13210, AT1G32740, PMT1, AT1G74820, AT5G08110, AT2G42370, RUS2, AT3G46760, ENODL20, ABR1, AT3G09570, AT2G43340, KT1, AT1G80030,
IQD25, GSL09, BRH1, AT5G62580, RIC3, AOX1C, EXO70H1, MORF4, AT5G35160, IAA29, AT3G17530, OBP2, ABCG35, cycp3;1, ENODL14, HIS1-3, AT4G24170, AT5G22850, AT3G28570, XTH21, AT5G59960, CRF5, AT4G31265, AT1G42120, AT1G71940,
AT1G13850, KPL, FLS2, CESA9, AT4G12190, AER, IAA31, bZIP42, APC1, AT1G52820, AT1G21080, GSTF4, AT2G22795, AFO, JAC1, AT4G30310, MEE27, CARA, AT3G50620, AT5G16880, AT3G58440, AT3G58210, BIG, AT5G01320, AT1G34570,
AT5G58110, SOS2, AT2G23110, MBD9, AT2G16018, AT3G08530, AT4G31615, AT3G49744, DREB19, AT1G74545, AT4G39110, ERD9, RAN-1, ABCI9, TAF11b, AT1G52200, FUT11, AT1G08160, RLP30, AT5G42050, AT3G54290, ASL1, AT5G38240, AT3G46870, AT1G01630,
AT3G45320, AT5G08340, DAR2, AT1G59865, AT1G62150, AT5G05985, AT1G52450, AT3G43623, AT5G03930, AT1G53640, DCAF1, AT5G01070, AT3G29431, EM1, AT3G20655, AT1G31935, AT1G06135, AT1G44180, AT3G06280, IRT3, AT5G56560, VPS9B, AT3G47610, AT1G62170, AT5G54820,
HA4, AT5G04700, AT1G55240, AT5G42010, AT3G02840, AT3G13010, MSL5, AT2G35430, LRE, AT1G33475, AT2G36854, AT4G04690, AT1G67325, PHYE, WHY1, AT5G58300, AT4G38350, AT3G02390, AT5G07610, CYP89A2, PBL1, ATAN11, AT1G23510, SPP2, AT3G03773,
AT2G24420, PE11, AT1G13920, GRP19, AT3G01345, GSTU18, RBE, AT3G02750, AT2G21360, OPT3, RHB1A, AT3G21000, AT4G19570, CAT9, GH9B16, AT5G52330, CHX6A, AT5G51470, AT1G66820, AT1G50680, AT3G06090, AT3G60560, AT1G47680, NAC073, AT4G19460,
NYC1, RHS19, MSL6, SR30, AT3G19940, AT5G37590, MOL1, AT1G28160, HB16, AT5G16700, AT5G15520, AT3G59110, AT2G25482, AT1G30350, AT4G33170, AT3G04550, AT3G57800, AT2G03380, AT5G17730, CYCD7;1, DRP5A, AT3G61035, AT2G24240, SRC2, AT5G43560,
MPK1, AT3G18680, AT1G17310, DYT1, PDLP7, MYB31, AGL52, AT1G18960, AT1G09650, AT3G49330, AT4G22265, MAP65-9, AT2G37110, scpl44, AT1G16260, UGT85A1, FRA1, AT1G72180, AT4G21260, AT1G60300, AT3G58877, AT2G30505, AT4G26940, MYB86, AT3G26510,
AT3G58270, NOL, RAP2.4, AT2G41415, TRFL4, CBL2, OEP16-3, AGL87, EMB2758, AT4G20430, CRK30, AT1G14250, AT4G03965, AT1G23570, AT4G24290, AT3G58600, AT4G24265, AT1G76780, GRH1, AT3G54000, PAO3, AT1G20210, AT1G09794, AT2G45040, AT1G10190,
AT1G22860, AT5G53490, AT5G54370, AT1G10800, RLP54, VSR6, CYP89A9, AT3G19615, AT5G20885, SPL10, AT1G04990, CESA6, CLL1, AT3G03847, AT3G11370, AT2G37540, AT1G65342, AT5G56880, AT1G53010, HMA5, MEA, AT1G75870, AT4G16050, RAD5, HCF106,
PSB28, AT5G35660, GSTF12, AT4G32510, AT4G25740, AT2G30942, AT3G58450, AT2G29520, AT3G55940, AT3G47010, AT1G43010, NAC077, FAH1, GLX2-4, AT2G25360, AT1G72900, Nek7, EMF1, AT5G26114, AT3G49440, AT2G22270, AT1G79570, PTAC16, TRM30, AT1G09400,
AN, AT1G01180, UNE14, AT1G14120, EXPA10, TBL33, AT3G15960, LAS, GSTU7, AT3G23770, AT4G18090, AT2G45380, AT5G26080, AT2G22580, WAK2, AT3G04545, AT1G61640, SPPL5, AT1G14060, AT1G02570, AT1G63570, AT3G23060, AT1G05990, AT4G08555, AT1G68810,
MUM4, UPI, AT3G49305, AT2G20970, AT5G59055, AT1G57770, CCL, AT2G03460, AT3G50400, ATCHX5, AT4G23915, AT1G52315, AT1G04380, AT5G04000, AT5G39430, AT5G11820, ABIL1, TPPG, AT1G49280, AT3G28540, AT3G21210, AT1G03230, AT2G33710, AT3G48020, NDB1,
AT1G71780, TGG2, AT5G19850, AT3G27210, AT5G25320, RALFL28, AT4G15820, ROD1, AT1G52220, PUB25, AT4G15150, AT2G38790, EC1.2, TIL, AT5G41780, AT1G55040, PYD4, AT5G46270, AT2G41950, AT5G56530, AT5G15110, MMZ1, AT3G60050, IRX6, GA2OX2,
AT3G07900, ORP4B, AT1G32470, AT5G09710, MIR172d, AT3G44780, AT5G57887, emb2444, SmD3, AT3G20898, AT5G54375, AT3G46890, ATL1F, PELPK2, AT1G63340, AT2G19120, DJ1A, TRM82, SVL4, ALDH2B7, AT2G22660, AT3G03626, AT1G74910, AT3G61930, AT4G32790,
AT5G10690, AT3G45310, AT5G44400, ZAT11, AT1G33530, AT2G18340, AT3G58820, AT1G13640, IDH-V, BGAL12, AT5G06980, DXPS1, bZIP75, AT4G13918, DEP, AT4G23900, AT5G38396, EXLA1, AT4G39700, AT1G35420, HEMA3, AT5G51530, AT2G41780, AT2G03250, AT3G15534,
AT2G31862, AT1G74610, AT1G28860, AT3G52830, NAP7, AT2G27630, OLEO4, STN1, AT1G67330, AT5G19050, PPa3, AT1G11860, SIS3, AT2G21210, AT5G24940, AT5G13350, AT4G37295, AT2G19320, AT4G21240, AT3G53550, AT2G41200, AT3G63360, AT5G43400, AT1G22660, AT4G40000,
GRP9, AT1G56060, AT2G02890, AT5G42895, AT1G16650, TAF4B, AT3G24535, AT5G25330, CYP71B9, AT5G26731, DIN9, AT2G28960, BT1, AT2G34010, AT1G68820, AT2G16592, AT1G45238, AT5G57410, RABA2b, AT1G73750, CYP96A4, AT1G28680, UGT73C6, EMB2271, TGA7,
AT3G27110, AT1G13840, AGL96, AT3G59170, AT3G44590, AT1G79640, AT2G28810, AT3G10680, YUC4, EXPA12, AT3G49190, AT5G26740, SPPL2, GMD1, GXM2, AT3G10590, PLIM2b, PERK9, AT1G27000, AT2G12900, UBP18, VSR5, AT1G28000, AT2G16020, AT4G12731,
AT5G67455, AT4G11570, AT4G37030, AT3G52760, AT1G63520, AT4G11580, AT3G58020, AT5G17980, AT2G34230, AT3G60070, ABCG12, DIR6, XCP2, AT4G02410, AT1G14970, AT5G57820, AT5G66150, AT3G13898, PUR7, LCBK1, AT3G21130, AT1G62225, AT4G34215, GSTU2, XTR6,
AT3G45820, AT5G51890, AT1G72510, XTH3, AT3G20430, NAC041, AT1G53820, AT1G63206, AT1G63535, AT2G19210, EBS3, UGD2, AT4G36580, GUT15, ENDO5, GAD5, HLS1, AT4G35510, PPa5, VAMP726, NAC052, UBQ11, AT5G09770, AT1G52650, AT1G06148,
AT3G08490, IPP2, AT4G26580, AT1G16858, AT4G22160, AT1G24430, PAL1, AT3G28510, BGLU31, AT3G44006, IRX1, AT3G18050, AGD15, XIE, FUS12, AT2G19890, AT1G14210, NIMIN1, AT5G20310, AT5G14995, GLP4, AT2G16405, AT4G16095, AT2G37660, AT5G11325,
OFP5, BCS1, AT3G09320, ARO4, AT4G33660, AT1G35040, AT3G54310, UNE18, DBR1, MC9, AT1G56085, AT2G30925, AT4G16530, SRF4, SRS, AT5G44345, AT2G27130, CEN2, ARCK1, AT4G29450, AT4G35110, AT1G23530, ACS2, AT3G43430, URH2,
CAX1, CDKC;1, AT2G39870, AT3G57930, AT3G14170, AT5G58120, AT4G09300, AT5G35950, VAG2, AT1G64107, AT1G69790, AT2G33180, AT1G53070, AT4G36610, AT4G03290, AT3G07820, AT5G09280, AT1G21480, DEG9, AT3G43940, ISU1, GFAT, UGE3, AT5G14550, AT1G73480,
AT5G57270, AT5G44375, AT5G02140, RBCS2B, AT4G16030, AT3G48131, CHX3, CSLB02, AT4G28330, AT2G28720, IPMI2, XRCC3, AT3G04150, AT4G23360, AT4G28160, AT5G51360, EXO70G2, EDA24, HVA22A, AT3G01202, AGP9, AT5G24880, AT3G23370, OFP4, AT1G14240,
AT2G24545, AT2G15130, AT4G35670, AT1G68526, AT1G20100, ALMT1, AT5G06450, DAR7, AT1G62160, AT3G52285, PRP39-2, AT5G52420, MAMI, AT1G57600, WAK5, ST2A, GSTU27, COBL6, AT1G76630, AT3G24240, LCR54, AT2G38500, U6-26, AT1G62820, AT5G40690,
AT1G28690, AT4G30040, AT4G10290, AT5G27560, BPS1, AT3G05950, AT3G05320, AT5G55840, MKK8, CKS, AT1G31550, PRMT10, AGO3, AT1G26730, IQD18, PDK1, PUP16, GPAT5, NAC083, AT1G34070, AT2G20720, U6-1, AT1G58230, RRA3, AT5G37210,
KINESIN-13A, AT4G38052, AT3G57950, LNG1, AT5G22660, LOL1, PP2-A3, AT3G54520, CPK5, AT3G16510, AT2G35120, AGL103, AT1G66510, AT2G20362, AT5G36260, AT5G64030, AT1G21528, AT1G75200, AT5G42570, RTFL10, AT4G23780, PIMT1, AT4G16920, GLK2, AT2G34820,
AT5G18910, AT1G26650, AT2G34580, AT2G32785, AT5G17560, BAG2, TON1A, MIR822, FAP3, AT1G09176, AT5G16680, CBL, TPL, PLT2, RDUF1, LAG13, AT5G23535, AT4G11700, AT4G22754, AT2G19410, UGP3, AT3G05327, AT4G19095, CP12-2, AT3G43950,
AT5G48710, AT4G36120, CYP86C3, ENODL4, AT4G09630, RPS10B, HO4, AT1G03520, AT1G58602, LBD25, CA2, PUB26, AAE15, AT5G28190, ACS8, PCAP1, AT3G04250, MAN7, AT1G70518, AT1G09870, ATMAP65-6, PGR7, CRY2, PGSIP1, AT1G34060,
AT4G39795, AT5G39230, AT5G55055, AT5G39390, AT3G58290, BG1, ADF6, CDI, AT2G42300, AT5G05370, AT1G65150, ARPC3, WAK3, FAD5, AT3G03620, AT2G24370, MCM5, AT3G05280, AT1G06650, AT4G36190, AT3G46260, AT5G55450, AT5G55980, CDKB2;1, AT3G21120,
AT4G29710, CLE16, UNE12, AT5G38930, HEMA2, AT5G38390, PHB4, AT4G29110, PRD3, RER1B, AT5G07340, AT3G53965, AT1G73770, AT1G41920, AT1G77932, AT5G20460, AT3G63050, AT2G32500, AT4G18900, GNA1, AT4G28200, AT5G65030, AT5G42420, TRM14, AT2G39855,
UXS6, AT5G65920, AT2G33300, ARFA1D, RHS16, AT1G69630, AT5G49850, AtPOT1a, ABCA11, DWA2, ATG18B, AT2G03810, AT3G59260, AT3G03140, AT1G49350, AT3G27200, AT5G49280, AT1G30760, AT1G53023, PYD1, AT2G45590, ABCA6, RAB8, AT3G43750, AT2G40400,
UCC2, AT5G02000, AT4G17270, AT5G22545, AT2G15300, BGAL9, AT3G20710, NTL, AT2G07213, RAB28, ABCI12, QWRF4, PUP1, PRX52, LAC7, AT5G18090, RGP3, AT3G63380, AT4G19440, FLA17, AT3G05858, AT2G16019, AT1G20110, AT3G27680, PRA8,
AT1G01890, AT1G53550, CRK27, AT3G25130, AT2G46735, MIR166d, AT3G11285, AT1G75170, AT3G05130, AT3G15359, AT2G41770, AT5G16810, AT5G10740, AT1G18382, AT5G44690, NBP35, AT5G35050, AT4G37710, ELP6, AT5G14610, AT5G13845, AT1G72140, BUB3.2, CYP710A3, DHAR2,
smB, GXM3, PTEN1, ATAB2, GulLO7, FRO8, AT4G09070, AtRZ-1b, NAC023, EMB3111, AT2G21480, AT3G50910, SCRL26, AT5G03390, CLE12, PSF2, HMGB3, HAC2, GSL11, AT3G09960, AT1G74010, AT5G36190, UCP3, LIS, AT3G59455,
AGL101, AT1G74830, CYP71B4, DBP1, AT4G22758, AT5G03810, AT3G12502, WRKY49, DGAT3, AT5G01881, AT4G04980, VPS28-1, AT3G07310, AT3G10320, AT1G59860, AT5G01870, RLK, AT1G77930, AT3G47180, AT5G51930, PFK7, SAHH2, GMI1, AT3G19310, AOX2,
AT5G11027, ATL63, AT4G20200, AT1G76250, AT4G13550, HDA18, AT4G28480, RR17, CEL5, AT4G01330, TCH2, ARI11, AT4G26170, AT4G02230, XIP1, AT3G28580, AT3G62010, AT1G70960, AT3G16930, CAT4, AT5G45440, AT2G03660, AT5G24040, AT5G60520, AT1G11684,
CYP71B23, AT2G30550, SHH1, AT4G32785, SPL7, IBR5, AT3G51690, AT3G05460, AT3G48275, AT3G63006, AT1G59710, AT2G20360, AT1G16680, AT4G10010, AT3G04590, AT1G34580, AT1G16705, AT5G14510, ACLB-2, AT4G23330, PROPEP5, AT3G23255, TBL14, AT3G04660, AT4G31620,
AT4G16008, AT5G60310, HB2, CAN, AT5G02460, NAC006, AT1G73040, E13L3, AT2G03750, AT3G49890, AT1G08340, AT1G31080, HB30, CRL, AT5G15690, AT2G26610, AT5G57970, AT4G26310, AT2G20805, AT2G18890, AT1G28700, SIP4, GUS2, AT2G16270, MAP1B,
AT4G38870, SAUR26, AFP2, AT1G26916, CDG1, RPP27, AT3G06890, SHN1, GL2, AT1G71370, AT1G78620, AT2G06908, AT2G43930, AT4G19006, AT3G47670, AT4G00780, AT4G30330, AT5G12236, AT2G17670, AT5G57700, PLSP1, IDA, UBP11, AT3G21755, AT5G54480,
AT4G19370, AT3G17800, AT3G62310, GSNAP, AT3G19530, ACP4, AT3G26580, HSFA7A, MCCA, EXPA4, SK21, AIRP2, PDLP1, AT5G48385, LCR, SEOR1, AT1G69680, AT3G06000, LEA14, PIF4, ARAB-1, AT4G31398, AT1G59850, AT1G79030, AT3G28610,
AT2G44090, FUC1, AGD8, AT1G19900, MAC5B, AT1G07120, AT4G37660, AT1G79480, AT5G37200, GATA23, LRX1, RIC4, AT5G29210, ARPC1A, AT1G62840, AT5G58990, AT1G31960, PUM21, AT5G44578, CYP96A11, AT5G24000, AT5G15750, CNBT1, SUT2, AT5G64855,
AT1G64800, DREB2A, AT4G19720, AT3G20200, DUF4, CRK14, AT5G48205, AT5G51920, VATG3, DGK1, AT4G28140, AT2G05060, HSFA3, AT5G55150, AT1G60420, CRF8, PKS1, AT1G78990, AT1G79470, AT2G47530, AT1G22700, AT1G20520, RID2, BZIP49, LIN2,
RRP41, AT3G12860, THA1, AT3G58400, ABCB11, AT3G06880, AT4G05380, VAP27-1, VSR1, AT1G03720, LHY, AT3G12730, AT2G38350, AT1G23050, AT4G13200, AT1G29580, AT1G57760, AT3G26720, AT1G04501, AT1G43610, AT4G02100, IRX14, SNI1, AT1G75280, AT5G54850,
AT2G12475, AT1G26720, AT3G02610, AT2G11891, AT5G20610, KLCR3, AT1G51650, AT3G62120, PRPL11, RPM1, TIM50, RBL, AT3G62590, AT5G39460, AT2G33855, AT1G73950, AT1G19370, Toc90, AT2G42960, TCH4, AT1G29520, AT3G11350, AT4G08360, AT5G37420, AT2G26850
